Curated Gene Ontology annotations of one organism
Evidence codes: EXP inferred from experiment

extracellular region (cellular component, GO:0005576)
- C0HK47 (M-ectatotoxin-Eb2c): located in, EXP PMID:25220871
- C0HK45 (M-ectatotoxin-Eb2a): located in, EXP PMID:25220871
- C0HK46 (M-ectatotoxin-Eb2b): located in, EXP PMID:25220871

Organism: Ectatomma brunneum
